# hypothalamus cell migration

Organism: Macaca mulatta
Source: Gene Ontology annotations
Aspect: biological process
Evidence codes: IEA electronic annotation

The directed movement of a cell into the hypothalamus region of the forebrain.

Genes annotated directly (1):
- FOXB1 (forkhead box B1): involved in, IEA

Further genes annotated to more specific terms (5):
- SEMA3E (semaphorin 3E)
- NDNF (neuron derived neurotrophic factor)
- NRP2 (neuropilin 2)
- PLXNA1 (plexin A1)
- PLXNA3 (plexin A3)

Identifier: GO:0021855
Parent terms: is a cell migration; part of hypothalamus development
Child terms with annotated genes: hypothalamic tangential migration using cell-axon interactions (5)
